Macrophage, Peripheral blood, Glioblastoma
Mus musculus, CellMarker 2.0

Cell Ontology: CL:0000235
Papers: Comprehensive gene expression meta-analysis identifies signature genes that distinguish microglia from peripheral monocytes/macrophages in health and glioma. Acta neuropathologica communications 2019 (PMID 30764877)
Tissue: Peripheral blood
Condition: Glioblastoma

Marker genes (1):
- Ptprc (protein tyrosine phosphatase receptor type C): reported as Cd45; experiment (PMID 30764877)
